Gene set: PMC10743408__F3
Species: Homo sapiens
Database: Harmonizome dataset PFOCR Pathway Figure Associations 2024
Description: Mechanistic illustration of downregulation of interferon-responsive genes and JAK/STAT1/2 signaling pathway (Pathway Figure Optical Character Recognition, )
Study: PMC10743408
Link: https://pfocr.wikipathways.org/figures/PMC10743408__F3.html
Set type: pathway
Association: protein-pathway associations extracted from figures in published literature
Measurement: association by literature curation

Genes (16):
- IRF9 (interferon regulatory factor 9)
- IFIT2 (interferon induced protein with tetratricopeptide repeats 2)
- RSAD2 (radical S-adenosyl methionine domain containing 2)
- IFIT3 (interferon induced protein with tetratricopeptide repeats 3)
- STAT2 (signal transducer and activator of transcription 2)
- TYK2 (tyrosine kinase 2)
- OAS2 (2'-5'-oligoadenylate synthetase 2)
- IFIT1 (interferon induced protein with tetratricopeptide repeats 1)
- JAK1 (Janus kinase 1)
- IFNAR1 (interferon alpha and beta receptor subunit 1)
- STAT1 (signal transducer and activator of transcription 1)
- IRF1 (interferon regulatory factor 1)
- IFNAR2 (interferon alpha and beta receptor subunit 2)
- MX1 (MX dynamin like GTPase 1)
- ISG15 (ISG15 ubiquitin like modifier)
- ISG20 (interferon stimulated exonuclease gene 20)
